# carbamoyl phosphate biosynthetic process

Organism: Homo sapiens
Source: Gene Ontology annotations
Aspect: biological process
Evidence codes: IMP mutant phenotype

The chemical reactions and pathways resulting in the formation of carbamoyl phosphate, an intermediate in the urea cycle and other nitrogen compound metabolic pathways.

Genes annotated directly (1):
- CPS1 (carbamoyl-phosphate synthase 1): involved in, IMP (part of cellular response to ammonium ion; occurs in liver; part of urea cycle) PMID:21120950; IMP PMID:7416778

Identifier: GO:0070409
Synonyms: carbamoyl phosphate anabolism; carbamoyl phosphate biosynthesis; carbamoyl phosphate formation; carbamoyl phosphate synthesis; carbamyl phosphate biosynthetic process
Parent terms: is a carbamoyl phosphate metabolic process; is a organophosphate biosynthetic process
